Organism: Danio rerio
Source: Alliance of Genome Resources disease annotations
Evidence codes: IEA electronic annotation

Associated genes (1):
- mag (myelin associated glycoprotein): implicated via orthology, IEA based on MAG (Hsa)

Disease: hereditary spastic paraplegia 75
A hereditary spastic paraplegia that has material basis in mutation in the MAG gene on chromosome 19q13.
Identifier: DOID:0110820
Synonyms: autosomal recessive spastic paraplegia 75; autosomal recessive spastic paraplegia type 75; SPG75
Parent terms: is a autosomal recessive disease; is a cognitive disorder; is a hereditary spastic paraplegia
